POLR3D (Homo sapiens): relations recorded in MSigDB transcription factor motif sets

POLR3D has its expression controlled by ELK1; ESRRA; GABPA; GABPB2; GATA1; MYC [PMID 10606642, 12695333]; SF1; VDR.